GO term: calcium-dependent cysteine-type endopeptidase inhibitor activity
Species: Rattus norvegicus
Database: Gene Ontology annotations
Description: Binds to and stops, prevents or reduces the activity of a calcium-dependent cysteine-type endopeptidase, any enzyme that hydrolyzes peptide bonds in polypeptides by a mechanism in which the sulfhydryl group of a cysteine residue at the active center acts as a nucleophile in a calcium-dependent manner.
Identifier: GO:0010859
Parent terms: is a cysteine-type endopeptidase inhibitor activity
Aspect: molecular function
Evidence codes: IBA biological aspect of ancestor; IDA direct assay; IEA electronic annotation; ISO sequence orthology

Genes annotated directly (2):
- Capn2 (calpain 2): enables, IEA
- Cast (calpastatin): enables, IDA PMID:17429681; IBA; ISO
